# Alexander disease

Organism: Caenorhabditis elegans
Source: Alliance of Genome Resources disease annotations
Evidence codes: IEA electronic annotation

A leukodystrophy that is characterized by the destruction of white matter and the formation of Rosenthal fibers consisting of abnormal clumps of protein that accumulate in astrocytes.

Associated genes (4):
- ifa-1 (Intermediate filament protein A;Intermediate filament protein ifa-1): implicated via orthology, IEA based on Gfap (Mmu)
- ifa-3 (Intermediate filament protein ifa-3): implicated via orthology, IEA based on Gfap (Mmu)
- ifb-2 (Intermediate filament protein ifb-2): implicated via orthology, IEA based on Gfap (Mmu)
- mua-6 (Intermediate filament protein ifa-2): implicated via orthology, IEA based on Gfap (Mmu)

Identifier: DOID:4252
Synonyms: Alexander's disease; Alexanders disease; Alexanders Leukodystrophy; ALXDRD; Demyelinogenic Leukodystrophy; dysmyelinogenic leukodystrophy
Parent terms: is a autosomal dominant disease; is a leukodystrophy; is a Nervous System Heredodegenerative Disorders
